Organism: Caenorhabditis elegans
Source: WormBase anatomy annotations

Genes expressed here (4):
- ten-1 (EGF-like domain-containing protein;Teneurin-1;Tox-GHH domain-containing protein): WBPaper00025239
- hcp-3 (Histone H3-like centromeric protein hcp-3): uncertain, WBPaper00005281
- elt-6 (Transcription factor elt-6): WBPaper00004833
- egl-18 (Putative transcription factor egl-18): WBPaper00004833

Genes expressed here: enriched, WBPaper00061340 (298):
aat-3, agr-1, AH9.3, alh-4, anoh-2, arl-6, asp-4, ast-1, atic-1, B0207.2, bbs-1, bbs-2, bbs-4, bbs-5, bbs-9, bmk-1, brd-1, C03C10.2, C03C10.5, C04A11.2, C10A4.3, C16C10.9, C23F12.4, C23H4.6, C24H12.1,
C24H12.2, C26E1.1, C27A2.8, C27A7.5, C37A5.11, C37C3.17, C43H6.6, C44B11.1, C46F11.6, C48D1.1, C54E10.6, cank-26, cav-1, ccep-135, ccep-290, cdh-12, cdh-3, cdk-1, cec-5, cec-8, ceh-31, ceh-48, ceh-8, cey-4, cfap-20,
che-10, che-13, che-2, ckr-1, cks-1, cle-1, cnt-2, coel-1, crb-1, cutl-29, cyb-1, D1081.6, daf-10, daf-19, del-2, dhs-13, dnj-25, dro-1, dyf-1, dyf-11, dyf-13, dyf-2, dyf-3, dyf-5, dyf-7,
dyla-1, dylt-2, E01A2.8, E01G4.5, E01G6.2, E02C12.11, egl-1, egl-43, egl-46, emb-1, enee-1, ethe-1, exp-2, F21D9.11, F22E5.20, F32E10.5, F36G3.3, F36H9.7, F44E5.4, F45E4.6, F47B10.9, F48E3.6, F48E3.9, F54E4.3, F56H11.6,
F57H12.5, F58D2.2, F58D2.4, F58D2.5, F58H1.5, F59B10.2, F59G1.4, fbxa-137, fbxb-100, fbxb-105, fbxb-107, fbxb-111, fbxb-37, fbxb-42, fbxb-43, fbxb-44, fbxb-45, fbxb-66, fbxb-69, fbxb-88, fbxc-53, fkh-8, flwr-1, fmi-1, fmil-1,
frm-4, gnrr-6, grd-1, H40L08.2, ham-1, hil-2, hil-3, hil-7, his-24, hlb-1, hlh-14, hlh-3, hmg-1.1, hmg-1.2, hmg-11, hpo-39, htz-1, iars-2, icp-1, ife-1, ift-20, ift-81, ifta-1, ifta-2, ilcr-1,
ins-2, jbts-14, K03H6.5, K04F10.2, K08B12.3, K11G9.5, kbp-2, klp-19, knl-2, kola-3, lelo-3, lgc-20, lgc-47, lin-17, M01A8.1, M01D1.12, mab-20, madf-5, magi-1, magu-2, mans-2, mec-12, mec-6, met-1, mis-12,
mix-1, mks-1, mks-2, mks-3, mks-6, mksr-2, mrp-6, nape-2, ncam-1, nhr-183, nhr-59, nlp-66, nop-1, nphp-1, nphp-2, nphp-4, npr-29, nssp-20, nssp-35, nssp-88, nud-1, oma-1, osm-1, osm-12, osm-5,
osm-6, pac-1, pif-1, pmp-3, ptrg-1, ptrn-1, R01H2.8, R07E5.17, rab-10, rab-28, ral-1, rgs-1, rol-6, rpi-2, rpn-11, rsa-1, rsa-2, sax-7, sdz-10, sdz-9, sep-1, sgo-1, skr-19, skr-20, skr-21,
snr-3, sox-2, spe-44, spp-22, srf-5, str-81, swsn-9, syd-9, sysm-1, T01B10.5, T01B6.1, T01D3.3, T02C1.2, T02G5.3, T05B11.7, T09B4.5, T22C1.1, T24B8.3, T26A8.3, T27F7.12, T28B8.1, taf-6.1, talp-3, tbb-4, tbca-1,
tbx-2, tctn-1, tmed-13, tmem-107, tmem-17, tmem-231, top-2, tpxl-1, ugt-50, unc-129, unc-2, unc-39, unc-83, vab-3, W04A8.3, W06D11.1, W06F12.3, wdr-60, wrm-1, xbx-1, xbx-4, Y102A11A.9, Y17D7B.10, Y17D7C.1, Y17D7C.6,
Y17G9B.11, Y17G9B.8, Y22D7AL.4, Y27F2A.8, Y38H6A.5, Y39G10AR.15, Y45G5AM.7, Y47H9C.8, Y50C1A.2, Y50D7A.10, Y50E8A.5, Y64G10A.7, Y69H2.9, Y75B8A.18, ZC21.10, zchc-1A, ZK287.1, ZK512.1, ZK682.7, ZK783.7, ZK792.4, ZK930.6, ZK973.11

Structure: ABpraaapapa
embryonic cell
Identifier: WBbt:0006404
Parent terms: is a embryonic cell
